MZF1 (myeloid zinc finger 1)
Homo sapiens, ChEA3 tissue library, urinary

Content: genes co-expressed with the factor in samples of this tissue

Co-expressed genes (300):
LENG8, CCNL2, PABPC1L, TTLL3, CDK10, CYTH2, NPIPA1, GABBR1, ZNF276, WASH2P, GGA1, PACS2, PI4KAP2, PILRB, CHKB, ATAT1, GIGYF1, LUC7L, TMEM198B, SH2B1, MATCAP1, CDK5RAP3, CDRT4, SIN3B, HEXD,
SPPL2B, MAPK8IP3, PCED1A, RBM6, AHSA2P, SYNGAP1, ZNF266, PLA2G4B, YJU2B, MAN2C1, TSPOAP1, NPIPB5, MAU2, ABCD4, VN1R1, ZNF517, FHIP2B, WASH6P, CRTC1, EVL, FAM193B, TSC2, RP11-347C12.1, SLC35E2B, AP000347.2,
RP11-231C14.4, WDR27, LCAT, SGSM2, SNRNP70, AGER, EBF4, MLLT6, TRIM45, CROCC, CCDC57, SUGP2, ECHDC2, ZSCAN18, NISCH, SLC27A1, NSUN5P1, DMPK, ACAP3, TNFRSF25, GTF2IRD1, MIB2, GPR173, ZNF444, NPIPB3,
EGFL8, RHPN1, ULK1, TUBGCP6, GOLGA8A, PLEKHG2, SEC31B, HOXB3, ZACN, PPP2R3B, PAX2, AC004893.10, PNKP, PHYKPL, ANKS3, NPIPB11, RP11-974F13.5, PTOV1, UBAP1L, LUC7L3, JMJD7-PLA2G4B, B4GALNT4, TAF1C, BRF1, GOLGA6L9,
CEP95, ANO8, ZNF692, UNK, GTF2IRD2B, UCKL1, LPAR2, ZSCAN1, APBB3, ACIN1, CSAD, GS1-124K5.10, MYO15B, CCDC40, MAMDC4, TRAPPC12, ARHGAP33, IFT140, FGF17, LMBR1L, PLXNA3, TBC1D3L, ATG4B, TJAP1, ZFTRAF1,
SEMA4C, RP11-848G14.5, SPACA6, HOXB5, WASH3P, RGS12, SFSWAP, IP6K2, ASPSCR1, YJEFN3, CASP9, RP11-206L10.2, EXD3, RABL2B, DMWD, POGZ, GAK, HOOK2, CYP2D6, AP1G2, FBN3, ZNF439, DNM1, CEP164, HOXD9,
GOLGA8B, AC009336.19, ZNF135, AKAP17A, STAG3L2, RBM5, PABPN1, ADAMTS13, MUM1, WDR59, NCKAP5L, AKAP8L, C1orf159, PLA2G6, LRCH4, NPIPA7, STK36, QTRT1, PPP1R12C, WASH5P, CCDC154, INTS3, C20orf96, MLXIP, PPP1R3E,
PRRT2, UBALD1, KCNAB3, REC8, CAPN10, RP11-1212A22.4, GLI4, HIP1R, CLASRP, CCT6A3P, UPF3A, PI4KAP1, WDR6, COL9A2, SHC2, ZNF814, IQCN, POLM, CACNB3, PARP6, EFS, ZNF558, PLXNB1, DLG4, CTD-2583A14.11,
TBC1D17, CTD-2521M24.13, TYK2, IDUA, MAVS, BRICD5, GRIPAP1, QRICH2, NXF1, BICRA, KMT5C, CLK3, KLC1, AFG3L1P, SH3GLB2, ZNF767P, TNK2, AC138969.4, ZNF83, NAIP, HOXD10, FNBP4, L3MBTL1, DDX39B, PNISR,
FAM156A, ZNF121, TMEM91, RPL32P3, RP4-800G7.2, LRRC37A2, SCX, WDR86, AC093838.4, UNCX, ENDOV, RGL2, RTEL1-TNFRSF6B, RRP7BP, NPIPB4, SCNN1D, MBD6, DCAF5, NTN5, IRF3, PRR36, MGRN1, FAM229A, CDH24, DTX3,
JUND, DENND6B, GOLGA2P7, ADAMTS10, ATG16L2, SIX5, PCGF3, ANKZF1, NFATC2IP, ZNF785, OBSCN, ADM5, ZNF587, SMARCD3, GNB3, USP42, ATN1, GSDMB, MCF2L, SLC22A17, ZNF251, BGLAP, ZNF496, STAG3L3, FIZ1,
CDAN1, NUTM2G, ANKRD10, SH3GL1P1, TTC28, SLC25A29, LRRC4B, HOXB4, TMEM259, ATXN7L2, SAFB2, NEIL1, ST6GALNAC4P1, SEMA6C, SSBP4, CLK2, CLDN15, NLGN2, CEACAM19, TCF25, PLPPR3, RP11-274B21.3, RP11-124L9.2, PLEKHH1, CPAMD8
